Organism: Danio rerio
Source: Alliance of Genome Resources curated wild-type expression (part 3 of 3)
Aspect: zebrafish anatomy
Further genes annotated only to more specific terms: 806

Genes expressed here, continued:
- pitx3: (Hatching:Pec-fin, RNA in situ) PMID:18486365; (Pharyngula:Prim-15, RNA in situ) PMID:18486365; 7 more
- pknox2: (Pharyngula:Prim-5, RNA in situ)
- plag1: (Pharyngula:Prim-5, RNA in situ) PMID:16378757
- plagl2: (Pharyngula:Prim-5, RNA in situ) PMID:16378757; (Segmentation:14-19 somites, RNA in situ) PMID:16378757
- plk1: (Segmentation:14-19 somites, RNA in situ)
- pmela: (Segmentation:14-19 somites, RNA in situ)
- pmpca: (Segmentation:20-25 somites, RNA in situ); (Segmentation:26+ somites, RNA in situ); 2 more
- pno1: (Segmentation:20-25 somites, RNA in situ); (Pharyngula:Prim-5, RNA in situ); 2 more
- pola1: (Segmentation:26+ somites, RNA in situ); (Segmentation:20-25 somites, RNA in situ); 2 more
- pold1: (Pharyngula:Prim-5, RNA in situ) PMID:16096653
- pole2: (Segmentation:20-25 somites, RNA in situ); (Segmentation:26+ somites, RNA in situ); 1 more
- pole3: (Segmentation:26+ somites, RNA in situ); (Segmentation:20-25 somites, RNA in situ); 1 more
- polr1a: (Segmentation:20-25 somites, RNA in situ); (Segmentation:26+ somites, RNA in situ); 3 more
- polr1b: (Segmentation:26+ somites, RNA in situ); (Segmentation:20-25 somites, RNA in situ); 1 more
- polr1c: (Segmentation:14-19 somites, RNA in situ); (Segmentation:26+ somites, RNA in situ); 2 more
- polr3gla: (Segmentation:14-19 somites, RNA in situ); (Segmentation:20-25 somites, RNA in situ); 2 more
- pomt1: (Segmentation:14-19 somites, RNA in situ) PMID:18632251
- pomt2: (Segmentation:14-19 somites, RNA in situ) PMID:18632251
- pou2f2a: (Segmentation:10-13 somites, RNA in situ)
- ppan: (Segmentation:26+ somites, RNA in situ); (Pharyngula:Prim-5, RNA in situ); 2 more
- pparaa: (Segmentation:14-19 somites, RNA in situ) PMID:30358936
- pparab: (Segmentation:14-19 somites, RNA in situ) PMID:30358936
- ppargc1b: (Pharyngula:Prim-5, RNA in situ); (Segmentation:14-19 somites, RNA in situ); 2 more
- ppat: (Pharyngula:Prim-5, RNA in situ); (Segmentation:26+ somites, RNA in situ); 2 more
- ppm1g: (Segmentation:26+ somites, RNA in situ); (Segmentation:14-19 somites, RNA in situ); 2 more
- pprc1: (Segmentation:20-25 somites, RNA in situ); (Pharyngula:Prim-5, RNA in situ); 2 more
- prdx2 (peroxiredoxin 2): (Pharyngula:Prim-5, RNA in situ); (Segmentation:14-19 somites, RNA in situ); 2 more
- prdx3: (Segmentation:26+ somites, RNA in situ); (Segmentation:14-19 somites, RNA in situ); 2 more
- prdx4: (Pharyngula:Prim-5, RNA in situ); (Segmentation:20-25 somites, RNA in situ); 1 more
- prdx6: (Segmentation:20-25 somites, RNA in situ); (Segmentation:26+ somites, RNA in situ); 1 more
- prickle2b: (Segmentation:14-19 somites, RNA in situ)
- prkar1aa (protein kinase, cAMP-dependent, regulatory, type I, alpha (tissue specific extinguisher 1) a): (Segmentation:26+ somites, immunohistochemistry) PMID:20018846
- prnprs3: (Pharyngula:Prim-5, RNA in situ) PMID:15654888
- prox2: (Segmentation:5-9 somites, RNA in situ) PMID:19035352
- prps1a (phosphoribosyl pyrophosphate synthetase 1A): (Segmentation:14-19 somites, RNA in situ)
- prrc1 (proline-rich coiled-coil 1): (Segmentation:26+ somites, immunohistochemistry) PMID:20018846
- psat1: (Segmentation:26+ somites, RNA in situ); (Pharyngula:Prim-5, RNA in situ); 1 more
- ptch2: (Pharyngula:Prim-5, RNA in situ) PMID:35286359; (Segmentation:14-19 somites, RNA in situ) PMID:27195754
- ptger4b: (Segmentation:10-13 somites, RNA in situ) PMID:34549801
- pth2: (Segmentation:14-19 somites, RNA in situ); (Segmentation:26+ somites, RNA in situ); 2 more
- ptmab: (Pharyngula:Prim-5, RNA in situ) PMID:18351673
- ptp4a3a: (Pharyngula:Prim-5, RNA in situ); (Segmentation:26+ somites, RNA in situ); 1 more
- ptpn12 (protein tyrosine phosphatase non-receptor type 12): (Segmentation:26+ somites, RNA in situ); (Pharyngula:Prim-5, RNA in situ); 1 more
- ptprk: (Segmentation:14-19 somites, RNA in situ)
- pum3: (Segmentation:26+ somites, RNA in situ); (Segmentation:14-19 somites, RNA in situ); 3 more
- pwp2h: (Pharyngula:Prim-5, RNA in situ); (Segmentation:14-19 somites, RNA in situ); 2 more
- rab11fip4a: (Segmentation:20-25 somites, RNA in situ); (Segmentation:14-19 somites, RNA in situ); 2 more
- rab32a: (Segmentation:14-19 somites, RNA in situ); (Pharyngula:Prim-5, RNA in situ); 2 more
- rab3c: (Segmentation:14-19 somites, RNA in situ); (Pharyngula:Prim-5, RNA in situ); 2 more
- raraa: (Pharyngula:Prim-5, RNA in situ) PMID:16455309; (Segmentation:5-9 somites, RNA in situ) PMID:16455309
- rarab: (Segmentation:26+ somites, RNA in situ); (Segmentation:14-19 somites, RNA in situ); 3 more
- rars1: (Segmentation:14-19 somites, RNA in situ); (Segmentation:20-25 somites, RNA in situ); 2 more
- rassf1: (Segmentation:26+ somites, RNA in situ); (Segmentation:14-19 somites, RNA in situ); 2 more
- rax: (Segmentation:10-13 somites, RNA in situ) PMID:17634100
- rbis: (Pharyngula:Prim-5, RNA in situ); (Segmentation:14-19 somites, RNA in situ)
- rbm24a: (Segmentation:20-25 somites, RNA in situ) PMID:31814023
- rbmx: (Pharyngula:Prim-5, RNA in situ) PMID:15895365
- rbp5: (Segmentation:20-25 somites, RNA in situ); (Segmentation:26+ somites, RNA in situ); 1 more
- rcc1: (Segmentation:14-19 somites, RNA in situ)
- reln: (Pharyngula:Prim-5, RNA in situ) PMID:22364494
- rfc2: (Pharyngula:Prim-5, RNA in situ); (Segmentation:20-25 somites, RNA in situ); 1 more
- rfc3: (Segmentation:26+ somites, RNA in situ); (Segmentation:20-25 somites, RNA in situ); 1 more
- rfc4: (Segmentation:14-19 somites, RNA in situ)
- rgmd: (Segmentation:14-19 somites, RNA in situ)
- rhoub: (Segmentation:14-19 somites, RNA in situ)
- riox2 (ribosomal oxygenase 2): (Segmentation:14-19 somites, RNA in situ)
- rnaseh2b: (Segmentation:26+ somites, RNA in situ); (Segmentation:20-25 somites, RNA in situ); 1 more
- rnaset2: (Pharyngula:Prim-5, RNA in situ) PMID:19619322
- rnaset2l: (Pharyngula:Prim-5, RNA in situ) PMID:19619322
- rorab: (Pharyngula:Prim-5, RNA in situ) PMID:17685489; (Pharyngula:Prim-5, RNA in situ); 4 more
- rorb: (Pharyngula:Prim-5, RNA in situ) PMID:17374568; (Segmentation:14-19 somites, RNA in situ)
- rpa3: (Segmentation:20-25 somites, RNA in situ); (Segmentation:26+ somites, RNA in situ); 1 more
- rpap3: (Segmentation:26+ somites, RNA in situ); (Pharyngula:Prim-5, RNA in situ); 1 more
- rpf2: (Segmentation:20-25 somites, RNA in situ); (Pharyngula:Prim-5, RNA in situ); 2 more
- rpia (ribose 5-phosphate isomerase A (ribose 5-phosphate epimerase)): (Segmentation:14-19 somites, RNA in situ); (Segmentation:26+ somites, RNA in situ); 2 more
- rpl7a: (Pharyngula:Prim-15, RNA in situ) PMID:18356958; (Larval:Day 4, RNA in situ) PMID:18356958; 8 more
- rpl7l1: (Segmentation:20-25 somites, RNA in situ); (Segmentation:26+ somites, RNA in situ); 2 more
- rps17: (Segmentation:14-19 somites, RNA in situ); (Pharyngula:Prim-5, RNA in situ); 2 more
- rrm1: (Segmentation:14-19 somites, RNA in situ); (Segmentation:20-25 somites, RNA in situ); 2 more
- rrp1: (Segmentation:14-19 somites, RNA in situ)
- rrp12: (Segmentation:26+ somites, RNA in situ); (Segmentation:14-19 somites, RNA in situ); 2 more
- rrp36: (Segmentation:14-19 somites, RNA in situ)
- rrs1: (Segmentation:14-19 somites, RNA in situ); (Segmentation:26+ somites, RNA in situ); 2 more
- rx2: (Pharyngula:Prim-5, RNA in situ) PMID:15844196; (Segmentation:10-13 somites, RNA in situ) PMID:17634100
- sars1: (Segmentation:20-25 somites, RNA in situ); (Segmentation:26+ somites, RNA in situ); 1 more
- sb:cb100: (Segmentation:14-19 somites, RNA in situ)
- sb:cb11: (Segmentation:26+ somites, RNA in situ); (Pharyngula:Prim-5, RNA in situ); 2 more
- sb:cb122: (Segmentation:14-19 somites, RNA in situ)
- sb:cb226: (Pharyngula:Prim-5, RNA in situ); (Segmentation:26+ somites, RNA in situ); 2 more
- sb:cb439: (Segmentation:20-25 somites, RNA in situ); (Segmentation:14-19 somites, RNA in situ); 2 more
- sb:cb571: (Segmentation:14-19 somites, RNA in situ)
- sb:cb597: (Segmentation:26+ somites, RNA in situ); (Segmentation:14-19 somites, RNA in situ); 2 more
- sb:cb631: (Pharyngula:Prim-5, RNA in situ); (Segmentation:26+ somites, RNA in situ); 1 more
- sb:eu487: (Pharyngula:Prim-5, RNA in situ); (Segmentation:26+ somites, RNA in situ); 1 more
- sb:eu538: (Segmentation:14-19 somites, RNA in situ)
- sb:eu709: (Segmentation:20-25 somites, RNA in situ); (Segmentation:26+ somites, RNA in situ); 2 more
- sbno1: (Segmentation:10-13 somites, RNA in situ) PMID:20503374
- sbno2a: (Segmentation:5-9 somites, RNA in situ) PMID:20503374
- scarb2a: (Segmentation:26+ somites, RNA in situ); (Pharyngula:Prim-5, RNA in situ); 1 more
- scpep1: (Segmentation:20-25 somites, RNA in situ); (Pharyngula:Prim-5, RNA in situ); 2 more
- sdha: (Pharyngula:Prim-5, RNA in situ); (Segmentation:20-25 somites, RNA in situ); 1 more
- sdhb: (Segmentation:20-25 somites, RNA in situ); (Pharyngula:Prim-5, RNA in situ); 1 more
- sec24d: (Segmentation:20-25 somites, RNA in situ) PMID:20442775; (Segmentation:5-9 somites, RNA in situ) PMID:20442775
- sec31a: (Segmentation:26+ somites, RNA in situ); (Pharyngula:Prim-5, RNA in situ); 1 more
- selenoh (selenoprotein H): (Pharyngula:Prim-5, RNA in situ); (Segmentation:20-25 somites, RNA in situ); 2 more
- selenot1b: (Segmentation:20-25 somites, RNA in situ); (Pharyngula:Prim-5, RNA in situ); 1 more
- sema3aa: (Segmentation:14-19 somites, RNA in situ) PMID:10386838
- sema3e: (Segmentation:26+ somites, RNA in situ) PMID:31464029
- sephs3: (Segmentation:14-19 somites, RNA in situ)
- setd6: (Pharyngula:Prim-5, RNA in situ); (Segmentation:20-25 somites, RNA in situ); 2 more
- sfrp1a (secreted frizzled-related protein 1a): (Segmentation:5-9 somites, RNA in situ) PMID:19236859
- sfrp5: (Segmentation:10-13 somites, RNA in situ) PMID:16504595; (Pharyngula:Prim-5, RNA in situ) PMID:16504595; 1 more
- sh3gl1b (SH3-domain GRB2-like 1b): (Segmentation:26+ somites, RNA in situ) PMID:18413315; (Pharyngula:Prim-5, RNA in situ) PMID:18413315; 1 more
- sh3glb2b (SH3-domain GRB2-like endophilin B2b): (Segmentation:26+ somites, RNA in situ); (Pharyngula:Prim-5, RNA in situ); 1 more
- shisa2a: (Segmentation:14-19 somites, RNA in situ); (Pharyngula:Prim-5, RNA in situ); 2 more
- shmt1: (Segmentation:14-19 somites, RNA in situ)
- si:busm1-57f23.1 (si:busm1-57f23.1): (Segmentation:26+ somites, RNA in situ); (Pharyngula:Prim-5, RNA in situ); 1 more
- si:ch211-153b23.5: (Segmentation:14-19 somites, RNA in situ)
- si:ch211-198a12.6: (Pharyngula:Prim-5, RNA in situ)
- si:ch211-204c21.1: (Segmentation:14-19 somites, RNA in situ); (Segmentation:26+ somites, RNA in situ); 2 more
- si:ch211-222l21.1: (Pharyngula:Prim-5, RNA in situ); (Segmentation:20-25 somites, RNA in situ)
- si:ch211-279m15.1: (Pharyngula:Prim-5, RNA in situ)
- si:ch211-285f17.1: (Pharyngula:Prim-5, RNA in situ); (Segmentation:10-13 somites, RNA in situ)
- sid4: (Segmentation:14-19 somites, RT-PCR) PMID:15936329
- six2a: (Pharyngula:Prim-25, RNA in situ) PMID:18305125; (Pharyngula:Prim-5, RNA in situ) PMID:18305125; 3 more
- six3b (SIX homeobox 3b): (Segmentation:20-25 somites, RNA in situ); (Segmentation:20-25 somites, RNA in situ) PMID:17164418; 8 more
- skp2: (Pharyngula:Prim-5, RNA in situ); (Segmentation:26+ somites, RNA in situ); 1 more
- slbp: (Segmentation:20-25 somites, RNA in situ); (Segmentation:26+ somites, RNA in situ); 1 more
- slc15a4: (Segmentation:20-25 somites, RNA in situ); (Segmentation:14-19 somites, RNA in situ); 2 more
- slc25a16: (Pharyngula:Prim-5, RNA in situ); (Segmentation:26+ somites, RNA in situ); 1 more
- slc29a1a: (Segmentation:14-19 somites, RNA in situ); (Segmentation:26+ somites, RNA in situ); 2 more
- slc2a12: (Segmentation:14-19 somites, RNA in situ)
- slc4a2a: (Pharyngula:Prim-5, RNA in situ) PMID:18046018
- slc52a3-2b: (Segmentation:14-19 somites, RNA in situ)
- slc5a12: (Pharyngula:Prim-5, RNA in situ) PMID:17255103
- slc5a8l: (Pharyngula:Prim-5, RNA in situ) PMID:17255103
- smad1: (Segmentation:26+ somites, RNA in situ); (Segmentation:20-25 somites, RNA in situ); 2 more
- smad2: (Segmentation:14-19 somites, RNA in situ) PMID:21159776
- smad3a (SMAD family member 3a): (Segmentation:14-19 somites, RNA in situ) PMID:21159776
- smad3b: (Segmentation:14-19 somites, RNA in situ) PMID:21159776
- smad4a: (Segmentation:14-19 somites, RNA in situ) PMID:21159776
- smad7: (Segmentation:10-13 somites, RNA in situ) PMID:12112463
- smarcal1: (Segmentation:14-19 somites, RNA in situ) PMID:20036229; (Pharyngula:Prim-5, RNA in situ) PMID:20036229
- smarcd3b: (Segmentation:14-19 somites, RNA in situ) PMID:17210915
- snu13b: (Segmentation:14-19 somites, RNA in situ); (Segmentation:20-25 somites, RNA in situ); 2 more
- snx15 (sorting nexin 15): (Segmentation:20-25 somites, RNA in situ); (Pharyngula:Prim-5, RNA in situ); 2 more
- sorbs3: (Segmentation:20-25 somites, RNA in situ) PMID:24004948
- sox18: (Pharyngula:Prim-5, RNA in situ) PMID:18032732
- sox2: (Segmentation:14-19 somites, RNA in situ); (Segmentation:5-9 somites, RNA in situ); 3 more
- sox3: (Pharyngula:Prim-5, RNA in situ)
- sox4a: (Segmentation:14-19 somites, RNA in situ) PMID:25557621
- sox4b: (Pharyngula:Prim-5, RNA in situ) PMID:16055112; (Segmentation:14-19 somites, RNA in situ) PMID:25557621
- sox9b: (Segmentation:20-25 somites, RNA in situ); (Segmentation:26+ somites, RNA in situ); 3 more
- spi1b: (Segmentation:26+ somites, RNA in situ); (Segmentation:20-25 somites, RNA in situ); 1 more
- spry4: (Segmentation:14-19 somites, RNA in situ); (Segmentation:20-25 somites, RNA in situ); 2 more
- sptan1: (Pharyngula:Prim-5, RNA in situ) PMID:17331725
- srm: (Pharyngula:Prim-5, RNA in situ)
- ssb (small RNA binding exonuclease protection factor La): (Segmentation:14-19 somites, RNA in situ); (Segmentation:20-25 somites, RNA in situ); 2 more
- ssbp3b: (Segmentation:14-19 somites, RNA in situ) PMID:21056553; (Segmentation:26+ somites, RNA in situ) PMID:21056553
- ssr3: (Segmentation:26+ somites, RNA in situ); (Pharyngula:Prim-5, RNA in situ); 1 more
- stam: (Pharyngula:Prim-5, RNA in situ); (Segmentation:20-25 somites, RNA in situ); 1 more
- stat3: (Pharyngula:Prim-5, immunohistochemistry) PMID:16729994
- stm (starmaker): (Segmentation:20-25 somites, RNA in situ)
- stmn1a: (Segmentation:26+ somites, RNA in situ); (Pharyngula:Prim-5, RNA in situ); 2 more
- stra6: (Pharyngula:Prim-5, RNA in situ) PMID:18316031; (Segmentation:10-13 somites, RNA in situ) PMID:18316031
- sulf1: (Segmentation:14-19 somites, RNA in situ) PMID:20981828; (Segmentation:14-19 somites, RNA in situ) PMID:23959107
- surf6: (Segmentation:20-25 somites, RNA in situ); (Pharyngula:Prim-5, RNA in situ); 2 more
- suv39h1b: (Pharyngula:Prim-5, RNA in situ)
- swap70b: (Segmentation:20-25 somites, RNA in situ) PMID:21875669; (Segmentation:14-19 somites, RNA in situ)
- tafazzin: (Pharyngula:Prim-5, RNA in situ) PMID:16794186
- tax1bp3: (Pharyngula:Prim-5, RNA in situ) PMID:17394599
- tbx2a (T-box transcription factor 2a): (Pharyngula:Prim-5, RNA in situ) PMID:24130849; (Segmentation:10-13 somites, RNA in situ) PMID:24130849
- tbx2b: (Segmentation:14-19 somites, RNA in situ); (Pharyngula:Prim-5, RNA in situ) PMID:19179291
- tbx5a: (Segmentation:14-19 somites, RNA in situ) PMID:10640716; (Pharyngula:Prim-5, RNA in situ) PMID:19864492; 6 more
- tbx5b: (Segmentation:20-25 somites, RNA in situ) PMID:19925885; (Segmentation:20-25 somites, RNA in situ) PMID:30532148; 1 more
- tdh: (Segmentation:20-25 somites, RNA in situ); (Segmentation:14-19 somites, RNA in situ); 2 more
- tenm3: (Segmentation:14-19 somites, RNA in situ)
- tfb2m: (Segmentation:14-19 somites, RNA in situ); (Pharyngula:Prim-5, RNA in situ); 2 more
- tfeb: (Segmentation:5-9 somites, RNA in situ) PMID:21932325
- tfec: (Segmentation:20-25 somites, RNA in situ) PMID:21932325; (Segmentation:14-19 somites, RNA in situ) PMID:21932325; 2 more
- tgfb3: (Segmentation:14-19 somites, RNA in situ)
- thumpd3: (Segmentation:14-19 somites, RNA in situ)
- timcc: (Pharyngula:Prim-5, RNA in situ); (Segmentation:26+ somites, RNA in situ); 1 more
- timm10: (Pharyngula:Prim-5, RNA in situ); (Segmentation:26+ somites, RNA in situ); 1 more
- timm13: (Segmentation:14-19 somites, RNA in situ)
- timm50: (Segmentation:14-19 somites, RNA in situ)
- tiparp: (Pharyngula:Prim-5, RNA in situ); (Segmentation:20-25 somites, RNA in situ); 1 more
- tipin: (Segmentation:20-25 somites, RNA in situ); (Segmentation:26+ somites, RNA in situ); 1 more
- tjp1a: (Pharyngula:Prim-5, RNA in situ) PMID:17632043; (Segmentation:14-19 somites, RNA in situ) PMID:17632043
- tjp1b: (Pharyngula:Prim-5, RNA in situ) PMID:17632043
- tjp2a: (Pharyngula:Prim-5, RNA in situ) PMID:17632043
- tjp2b: (Pharyngula:Prim-5, RNA in situ) PMID:17632043
- tjp3: (Pharyngula:Prim-5, RNA in situ) PMID:17632043
- tktb: (Segmentation:26+ somites, RNA in situ); (Pharyngula:Prim-5, RNA in situ); 2 more
- tle3b: (Segmentation:26+ somites, RNA in situ); (Segmentation:20-25 somites, RNA in situ); 1 more
- tlr3: (Segmentation:26+ somites, RNA in situ) PMID:15829296
- tma7 (translation machinery associated 7 homolog): (Segmentation:26+ somites, RNA in situ); (Pharyngula:Prim-5, RNA in situ); 1 more
- tmed9: (Pharyngula:Prim-5, RNA in situ); (Segmentation:20-25 somites, RNA in situ); 1 more
- tmem230b: (Segmentation:20-25 somites, RNA in situ) PMID:28542953
- tnfaip8l2b: (Segmentation:14-19 somites, RNA in situ)
- tomm20a: (Segmentation:14-19 somites, RNA in situ)
- tomm40l: (Segmentation:26+ somites, RNA in situ); (Segmentation:20-25 somites, RNA in situ); 1 more
- top2b: (Segmentation:26+ somites, RNA in situ) PMID:22111588
- tpst1: (Segmentation:20-25 somites, RNA in situ); (Segmentation:26+ somites, RNA in situ); 1 more
- traf4a: (Segmentation:10-13 somites, RNA in situ) PMID:15749085; (Segmentation:14-19 somites, RNA in situ) PMID:29961393; 1 more
- trdmt1: (Pharyngula:Prim-5, RNA in situ) PMID:17289917
- trmt1: (Segmentation:14-19 somites, RNA in situ); (Segmentation:20-25 somites, RNA in situ); 2 more
- trmt2a: (Segmentation:20-25 somites, RNA in situ); (Segmentation:14-19 somites, RNA in situ); 2 more
- trpm7: (Segmentation:14-19 somites, RNA in situ)
- tsc2: (Pharyngula:Prim-5, RNA in situ) PMID:20959633
- tslig1: (Segmentation:20-25 somites, RNA in situ); (Segmentation:26+ somites, RNA in situ); 1 more
- ttc27: (Pharyngula:Prim-5, RNA in situ); (Segmentation:26+ somites, RNA in situ); 2 more
- ttll4: (Segmentation:26+ somites, RNA in situ); (Segmentation:20-25 somites, RNA in situ); 1 more
- ttpa: (Segmentation:14-19 somites, RNA in situ) PMID:23077608
- tubb4ba: (Segmentation:20-25 somites, RNA in situ); (Pharyngula:Prim-5, RNA in situ); 1 more
- tufm: (Pharyngula:Prim-5, RNA in situ); (Segmentation:26+ somites, RNA in situ); 1 more
- txnrd3: (Segmentation:20-25 somites, RNA in situ); (Segmentation:26+ somites, RNA in situ); 1 more
- tyrp1b (tyrosinase-related protein 1b): (Segmentation:20-25 somites, RNA in situ) PMID:30532148
- tyw5: (Segmentation:14-19 somites, RNA in situ)
- ube2ib: (Pharyngula:Prim-5, RNA in situ) PMID:17035631
- ugt1b1: (Pharyngula:Prim-5, RNA in situ); (Segmentation:26+ somites, RNA in situ); 1 more
- umps: (Segmentation:14-19 somites, RNA in situ)
- unc119b: (Segmentation:14-19 somites, RNA in situ) PMID:15593328
- unc5b: (Segmentation:14-19 somites, RNA in situ); (Pharyngula:Prim-5, RNA in situ) PMID:17708418; 1 more
- uqcrb: (Segmentation:26+ somites, RNA in situ); (Pharyngula:Prim-5, RNA in situ); 1 more
- uqcrfs1: (Pharyngula:Prim-5, RNA in situ); (Segmentation:26+ somites, RNA in situ); 1 more
- usp10: (Pharyngula:Prim-5, RNA in situ)
- usp39: (Segmentation:20-25 somites, RNA in situ) PMID:21249182
- utp20: (Pharyngula:Prim-5, RNA in situ); (Segmentation:20-25 somites, RNA in situ); 2 more
- utp4: (Segmentation:20-25 somites, RNA in situ); (Segmentation:14-19 somites, RNA in situ); 2 more
- vars1: (Segmentation:14-19 somites, RNA in situ) PMID:30755616; (Pharyngula:Prim-5, RNA in situ) PMID:30755616
- vax2: (Pharyngula:Prim-5, RNA in situ) PMID:19864492
- vbp1: (Pharyngula:Prim-5, RNA in situ); (Segmentation:20-25 somites, RNA in situ); 1 more
- vezf1a: (Segmentation:14-19 somites, RNA in situ)
- vldlr: (Pharyngula:Prim-5, RNA in situ) PMID:22364494
- vox: (Segmentation:10-13 somites, RNA in situ) PMID:10926766
- vps11: (Segmentation:14-19 somites, RNA in situ) PMID:21330665
- vsx1: (Segmentation:14-19 somites, RNA in situ); (Pharyngula:Prim-5, RNA in situ) PMID:17919464
- wdr12 (WD repeat domain 12): (Segmentation:14-19 somites, RNA in situ); (Segmentation:26+ somites, RNA in situ); 2 more
- wdr3: (Segmentation:14-19 somites, RNA in situ)
- wdr36: (Pharyngula:Prim-5, RNA in situ) PMID:18469340; (Segmentation:14-19 somites, RNA in situ) PMID:18469340
- wdr37 (WD repeat domain 37): (Segmentation:20-25 somites, RNA in situ) PMID:31327510
- wdr46 (WD repeat domain 46): (Segmentation:26+ somites, RNA in situ); (Segmentation:14-19 somites, RNA in situ); 2 more
- wdr75: (Segmentation:26+ somites, RNA in situ); (Pharyngula:Prim-5, RNA in situ); 2 more
- wls: (Segmentation:14-19 somites, RNA in situ)
- wnt2ba: (Segmentation:26+ somites, RNA in situ) PMID:12399308
- wnt2bb: (Pharyngula:Prim-5, RNA in situ) PMID:16799568
- wu:fb16e05: (Segmentation:20-25 somites, RNA in situ); (Pharyngula:Prim-5, RNA in situ)
- wu:fb17b11: (Segmentation:20-25 somites, RNA in situ); (Segmentation:5-9 somites, RNA in situ); 1 more
- wu:fb19a03: (Pharyngula:Prim-5, RNA in situ)
- wu:fb39a06: (Pharyngula:Prim-5, RNA in situ)
- wu:fb74g02: (Pharyngula:Prim-5, RNA in situ)
- wu:fc57f07: (Segmentation:20-25 somites, RNA in situ); (Pharyngula:Prim-5, RNA in situ); 1 more
- xpo4: (Segmentation:20-25 somites, RNA in situ); (Segmentation:14-19 somites, RNA in situ); 2 more
- yap1: (Pharyngula:Prim-5, RNA in situ); (Pharyngula:Prim-5, RNA in situ) PMID:19393221; 2 more
- yars1: (Segmentation:14-19 somites, RNA in situ)
- ywhabb: (Pharyngula:Prim-5, RNA in situ) PMID:17127101
- ywhae1: (Pharyngula:Prim-5, RNA in situ) PMID:17127101
- ywhae2: (Pharyngula:Prim-5, RNA in situ) PMID:17127101
- ywhaqa: (Pharyngula:Prim-5, RNA in situ) PMID:17127101
- zbtb2b: (Segmentation:20-25 somites, RNA in situ); (Segmentation:26+ somites, RNA in situ); 1 more
- zfp36l1a: (Segmentation:14-19 somites, RNA in situ); (Segmentation:26+ somites, RNA in situ); 2 more
- zfyve28: (Segmentation:20-25 somites, RNA in situ)
- zgc:101858: (Segmentation:14-19 somites, RNA in situ); (Pharyngula:Prim-5, RNA in situ); 2 more
- zgc:112052: (Segmentation:26+ somites, RNA in situ); (Pharyngula:Prim-5, RNA in situ); 2 more
- zgc:113054: (Pharyngula:Prim-5, RNA in situ); (Segmentation:14-19 somites, RNA in situ); 2 more
- zhx3a: (Segmentation:20-25 somites, RNA in situ); (Segmentation:26+ somites, RNA in situ); 1 more
- zic2b: (Pharyngula:Prim-5, RNA in situ)
- zmynd11: (Segmentation:26+ somites, RNA in situ) PMID:16456708; (Segmentation:10-13 somites, RNA in situ) PMID:16456708
- zp2.6: (Segmentation:20-25 somites, RNA in situ); (Segmentation:14-19 somites, RNA in situ); 2 more

Structure: immature eye
Multi-tissue structure that consists of the structures that develop into the retina and lens.
Identifier: ZFA:0001678
Parent terms: is a multi-tissue structure
Child terms with annotated genes: optic vesicle (508); lens placode (47); optic cup (393); solid lens vesicle (446)
